Gene-disease associations from all sources, text mining included, DisGeNET
Organism: Homo sapiens

Plantar flexion contractures: KMT2B, IRF2BPL
Plantar pits: ATP2A2, PTCH1, PTCH2, SUFU
Plantar telangiectasia: SOX18
Plantar wart: IL1A
Plaque morphea: BTG3
Plaque, Atherosclerotic: PARP1, APOE, BSG, NR1I2, NR1H4
Plasma Cell Granuloma, Pulmonary: ALK, PPFIBP1
Plasma cell myeloma recurrent: SMUG1
Plasma cell myeloma/plasmacytoma: ZAP70
Plasmacytoma anaplastic: NSF
Plasminogen Activator Inhibitor-1 Deficiency: SERPINE1
Plasminogen Deficiency, Type I: PLG, ELANE, LPA
Plasminogen activator inhibitor polymorphism: C20orf181
Plasmodium ovale infection: RNA18SN5
Platelet Aggregation, Spontaneous: ARSA, GPX3, VWF
Platelet Disorder, Familial, with Associated Myeloid Malignancy: RUNX1, ETV6, ANKRD26, CDC25C
Platelet aggregation abnormal: GUCY1A1
Platelet alpha-Granule Deficiency: NBEAL2, GFI1B, ITGAM, LCN2, MMP9
Platelet anisocytosis: ACTN1, ITGA2B, ITGB3
Platelet antibody positive: FAS, FASLG, CASP10, FCGR2C
Platelet-Activating Factor Acetylhydrolase Deficiency: PLA2G7
Platinum-Resistant Urothelial Carcinoma: CD274
Platyspondylic Lethal Skeletal Dysplasia, Torrance Type: COL2A1
Pleomorphic Rhabdomyosarcoma: MYOD1, MYOG, CD274, MIR145
Pleomorphic Variant Mantle Cell Lymphoma: CCND1, IGH, MYC
Pleomorphic adenoma of lacrimal gland: PLAG1, HMGA2, CRTC1, MAML2
Pleomorphic hyalinizing angiectatic tumor: TGFBR3, OGA, FBXW4
Pleomorphic hyalinizing angiectatic tumor of soft tissue: TGFBR3, OGA, CD34, FBXW4, VEGFA
Pleomorphic lobular carcinoma in situ: AR, ERBB2, CCL27
Pleomorphic lobular carcinoma in situ of breast: CTNNB1
Pleural Carcinomatosis: ALK, EML4
Pleural Epithelioid Hemangioendothelioma: CAMTA1
Pleural Neoplasms: NF2, SPP1
Pleural Rub: GSTP1, IL4
Pleural Sarcomatoid Mesothelioma: MUC4
Pleural Solitary Fibrous Tumor: FLT1, IGF2, KDR, NAB2, STAT6
Pleural Synovial Sarcoma: SMARCB1
Pleural effusion associated with pulmonary infection: ADA, PLAT, CEACAM5, SERPINE1, PLG
Pleural lymphangiectasia: CCBE1
Pleural plaque: CXCR3, IFNG, NCR1, KLRK1, KLRC4-KLRK1
